Organism: Rattus norvegicus
Source: TransmiR v3, ChIP-seq

Level 1: binding at a predicted promoter (3):
rno-mir-128-1, rno-mir-350-2, rno-mir-3566

Transcription factor: Dbp (D-box binding PAR bZIP transcription factor)
